Organism: Mus musculus
Source: miEAA, NPInter mature

microRNAs (7):
mmu-miR-1896, mmu-miR-17-3p, mmu-miR-374b-3p, mmu-miR-568, mmu-miR-760-3p, mmu-miR-1949, mmu-miR-20b-3p

microRNA set: AW146154
